Gene set: H3K27me3_Chondrocytes from Bone Marrow Derived Mesenchymal Stem Cell Cultured Cells
Species: Homo sapiens
Database: Harmonizome dataset Roadmap Epigenomics Histone Modification Site Profiles
Set type: histone modification site profile
Association: gene-histone modification site profile associations by modification of histone near gene in cell or tissue
Measurement: histone DNA-binding by ChIP-seq

Genes (350):
A1BG-AS1, ABI3, ACOT12, ADAM8, ADARB2, ADGRD1, AHSP, AIFM3, AKAIN1, AKR1B15, ALOX15, ANO9, APLNR, APOE, APOO, AQP5, ARB2BP, ARMCX5, ARMCX5-GPRASP2, ART1, ARVCF, ASB11, ASIC4, ASPDH, AVP,
BCL2L10, BIK, BSND, C16orf82, C1QA, C2orf66, C5orf58, C9orf152, CACNA1E, CADPS, CBLN1, CBLN4, CCDC178, CCKAR, CCNI2, CCNP, CD3G, CDCP1, CDH16, CES5A, CFAP276, CGN, CGREF1, CHDH, CHRNA7,
CHST9, CLCA4, CLDN18, CLEC1A, CLEC4GP1, CNDP1, CNTN4, CNTNAP4, CNTNAP5, COX6B2, CRIP3, CSMD1, CTNNA3, CTNND2, CXCR4, CYFIP2, CYP24A1, DAO, DCANP1, DEFB121, DEFB129, DIO3, DIRAS2, DLGAP1, DLX4,
DNAH11, DNAH12, DNAH8, DNAJB3P, DOCK8-AS1, DOK6, DPEP1, DPF1, DPYSL2, DRD4, DSC2, DSG2, EDN3, ELAPOR1, ELMO1, EPB41L3, EPHA7, ESYT3, EVI5, EXPH5, F2RL1, FABP1, FABP9, FAM135B, FAM169A,
FCER2, FERD3L, FGF11, FGF12, FGF14-IT1, FGFBP1, FHIP1A, FLJ22184, FLT4, FOXR2, FRMD4B, FSTL4, FUT9, FXYD7, GAB3, GABBR2, GABRA2, GAD1, GDPD5, GH2, GIPC2, GKAP1, GLB1L3, GPM6A, GPR139,
GRB7, GREP1, GRIK1-AS1, GRIN3B, GRM3, GRM6, GSTM3, GVINP1, H1-7, HCN1, HCRTR1, HEPHL1, HES7, HLA-DQA1, HNF4A, HS3ST4, HTR1A, ICOSLG, IFITM5, IFNW1, IL17RB, IL1R2, INPP4B, ISM2, IZUMO1R,
JAG2, JPH1, KANK3, KCNA1, KCNJ3, KCNMB3, KHDRBS2, KIF17, KIF26A, KIRREL2, KRT25, KRTAP10-10, KRTAP12-3, LAMA1, LHFPL7, LINC00261, LINC00851, LMOD2, LOC100271832, LOC100506274, LOC221122, LOC440896, LOC646268, LOC653486, LRFN5,
LRP1B, LRRC25, MC3R, MFSD2B, MGAT4A, MIP, MIR1264, MIR129-2, MIR147B, MIR190B, MIR29B2, MIR29C, MIR3150A, MIR3150B, MIR320B1, MIR34C, MIR4443, MIR4783, MIR4798, MIR9-1, MIXL1, MMP24, MMP28, MRGPRD, MRGPRX1,
MSC, MT3, MYO7A, MYRF, NAALAD2, NANOG, NELL1, NES, NEXMIF, NKAIN1, NKAIN4, NKAPP1, NLGN4X, NLRP6, NMRK2, NODAL, NOVA1, NPFFR1, NPW, NPY2R, NR0B1, NRARP, NRG3, NRROS, NUP210,
NXPE4, OCLN, OGDHL, OPRK1, OR2A14, OR2W5, OR52A1, OR5E1P, OR7A17, OXGR1, PALM3, PARM1, PAX6, PCARE, PCDH17, PCDHAC1, PCDHAC2, PCP4, PCYT1B, PDGFRL, PGAP4, PGCKA1, PHYHIP, PKP2, PLA2G2F,
PLA2G3, PLAAT1, PLCG2, PLPP2, PLPPR1, PNMA2, PNMT, PNOC, PODN, PODXL, PPM1N, PROX1, PRR35, PRSS3, PRTG, PRTN3, PTPRD, PTPRN2, RAB40A, RALYL, RBM11, RBM46, REM1, RETREG1, RGMA,
RGS11, RHBDL3, RNF220, ROBO1, ROBO2, RPRM, RYR1, S100A9, SALL1, SALL3, SAMD12, SAMD5, SAXO4, SCGB1C1, SEPTIN4, SERPINA7, SFRP5, SH3GL3, SHC2, SIGLEC10, SLAIN1, SLC16A12, SLC22A3, SLC23A2, SLC25A18,
SLC26A9, SLC27A6, SLC34A1, SLC38A1, SLC40A1, SLC52A1, SLC9A3, SLCO1C1, SLCO2A1, SLCO5A1, SMPX, SORBS2, SORCS1, SORCS3, SOX3, SP8, SPOCK3, SPTBN4, SRSF12, STAC2, STK33, STMN3, SV2C, SYT10, SYT6,
TAC3, TACR3, TAS2R39, TAS2R40, TAT, TBXT, THSD7B, TLL2, TMEM213, TMEM235, TMEM266, TNFRSF8, TNN, TPTEP1, TRIM17, TRPA1, TTR, UGT1A5, USP43, VENTX, WDR72, ZFYVE28, ZNF215, ZNF295-AS1, ZNF75D
